PMC4926300-13072 2016 74 MOESM3 ESM.xlsx-DM Genes-HGNC Symbol DMPK
Homo sapiens, Enrichr library Rummagene kinases

Study: PMC4926300
Set type: gene sets mined from supplementary tables of open-access papers
Resource: https://rummagene.com/

Genes (379):
INTS7, DRC5, AKR1C1, FBLN7, CBFA2T3, LRRK1, TPRA1, ARID1B, S100A7A, S100A7, OR52B2, DCUN1D1, PAPLN, DLEC1, SEL1L, SAV1, MRM3, SNED1, DRC9, PCDHB3, MAL2, PATE4, KIF3C, CLEC3A, FANCA,
ULK2, GFRAL, WDR75, TGFB1I1, TAL1, WDR33, TNFRSF10A, STXBP4, COX11, NDST4, SLC27A1, CFAP44, EVI5L, PEX5, SLC67A1, XYLT1, NEUROD4, GJD2, SLC7A2, RBP4, PCDHGA5, NFATC1, EXOC3, ROBO3, FOLR2,
CDKN2D, ATP10A, ZFP42, ZNF575, CALCR, MATN1, JPT1, DNAAF5, ELAVL3, RBM19, CUX1, TRAPPC9, AKR1C2, NMS, TBC1D16, GAREM2, C1S, SLC38A2, MIEF1, OR10V1, PLS1, FBF1, UBE2G1, CARD6, AKR1C3,
HOMEZ, ARHGEF10, SYNM, WWP2, PHF13, PCDHGA6, LIPH, S100A8, ZNF683, GDF15, ARHGAP31, KRT28, TXNRD1, PAQR4, LAMA2, CPN1, MAGOH, EML2, GPBP1L1, ZDHHC21, ANK1, SLC16A6, TRIM26, NMU, CYP46A1,
CALD1, NTNG2, ST8SIA2, HGFAC, CDK6, ARHGEF19, SGCZ, NKX2-6, CASZ1, PAM, PCDHB14, P2RX7, RADIL, RASSF4, KCNMB4, PRKDC, CTDSPL, FGF21, LCORL, UPP1, EXOSC9, SHANK3, SLC6A1, KCNG4, EID3,
TACR1, TGM6, HAS3, CRIP2, SNAI1, SLC6A3, GNL1, MEF2D, MEN1, LAP3, MBTD1, NREP, KCTD10, ARHGAP23, APLP2, RBM15B, CELSR3, ARNT2, B3GNT6, RCC2, BTBD7, UCN3, LYPD5, AKR1C4, HEPHL1,
NFRKB, PCDHGA7, AP2B1, MYO15A, TIAM2, GABRB1, SDK1, DAGLB, ELL, ADPRH, TNS3, SPATA16, IGSF9B, PCDHAC2, PPM1L, EPM2A, IRF2BP1, ENTPD5, PCDHB9, LIMS2, KRT80, PCDHB12, PDIA5, KCNAB2, NANOG,
ANGPT2, GRHL3, MYO1G, SH3BP5, NNT, LMO3, NCOA5, ZNF710, ANPEP, CDC25A, LRP1, BTNL9, UQCC1, PCDHGA8, TNFRSF10D, ACADM, CCSER2, UQCRC1, ARGLU1, MYO1C, NRSN1, ETS1, EPHA2, HYAL1, HKDC1,
SLC44A2, PROK1, ANXA13, ZNF735, CHRDL2, AGAP1, HIPK4, EHD4, DRD4, BANP, OCA2, ZC3H12A, GRM8, PALLD, LAMA4, PKD1L1, SIGLECL1, MBOAT7, NANOGP8, MRPL14, PEA15, NFIX, SLC52A3, CPA4, VWA1,
ESRRB, FRMD4A, KCTD16, VSIG8, NOS1AP, SCARA3, SP8, MRPL39, RASD2, EDIL3, SLC8A1, CACNA1A, SHANK1, ABHD17C, DQX1, ABCA13, SH3GL3, SHB, GET4, AK5, CAPN10, BNIP3L, DOC2A, RASA3, FAM135A,
ASIC3, MAP7, KNG1, CDH13, CACHD1, KCNQ4, ELP3, NRXN1, PCDHB10, CCR3, ICAM5, NPLOC4, DHRS13, DENND2D, MAD1L1, PCDHB11, DLG2, PLCB2, LATS1, MRPS2, NINJ2, CALU, CD47, NFASC, RGMA,
SIGLEC1, ANXA11, CDH10, RBM47, ZNF486, GALNTL6, TRPM4, TNFRSF10B, GRM1, OSBPL10, GNG7, RGL3, SRCIN1, PLSCR1, CRHR2, BRD2, IGSF11, TAB1, PDZK1IP1, S100A7P3, LAMTOR4, BICC1, PTH1R, C1R, TNFRSF10C,
CFAP299, TRIM10, PRR16, ZNF426, CIT, P2RY6, PCDH9, HAGH, MESP1, SIGLEC24P, HEPACAM, ZNF506, DES, GREB1, TTYH3, GTF2H4, WWOX, ATP2B2, C1RL, GNB2, ZNF722, PROSER2, B3GNT3, PPP1CA, COPZ1,
NUP153, FOLR3, BCL3, CLPTM1L, ZNF679, SLC7A8, TMEM8B, SEC61G, PCDHB16, NECAB2, CSF2, INPP5A, PCED1A, RBPJ, COL25A1, PPM1H, CARS2, CHRNB4, CCDC142, SRSF5, PCDHGA4, RUNX1, KISS1R, ZNF23, SMOC2,
PGAM5, SNRPC, LTO1, NANOGP1, CCDC134, FAM24A, ADARB2, STRA6, KCND3, GCKR, WSCD2, PNKD, WASHC4, TENT5B, GPX6, KIF17, FAM24B, HIVEP3, TSPAN9, GLYCTK, RNF19A, DPP6, PTPRN2, IQSEC1, NKAIN3,
F7, N4BP3, LRRC14, FN1
